Phenotype: sensitive to DNA damage
Species: Schizosaccharomyces pombe
Database: PomBase single-locus phenotype annotations
Description: A cell phenotype observed in the vegetative growth phase of the life cycle in which cells show increased sensitivity to DNA damage.
Identifier: FYPO:0000265
Synonyms: decreased growth during cellular response to DNA damage; decreased vegetative cell population growth during cellular response to DNA damage; hypersensitive to DNA damage; sensitive to DNA damage during vegetative growth
Parent terms: is a sensitive to stress during vegetative growth
Child terms with annotated genes: sensitive to DNA damage during mitotic S phase (1)

Genes whose perturbation gives this phenotype (5):
- set9 (histone lysine H4-K20 methyltransferase Set9): set9-Y220A (amino_acid_mutation, Knockdown, cell growth assay) PMID:15550243; set9delta (deletion, cell growth assay) PMID:15550243
- asf1 (histone H3-H4 chaperone Asf1): asf1-33 (amino_acid_mutation, Not assayed or wild type, cell growth assay) PMID:22291963
- sfr1 (DNA recombination mediator Sfr1): sfr1-C (partial_amino_acid_deletion, Not assayed or wild type, cell growth assay) PMID:32204793; sfr1-N (partial_amino_acid_deletion, Not assayed or wild type, cell growth assay) PMID:32204793
- hhf2 (histone H4 h4.2): hhf2-K20R (amino_acid_mutation, Not assayed or wild type, cell growth assay) PMID:15550243
- dbp2 (DEAD-box ATP-dependent RNA helicase DBP2): dbp2-i2delta (partial_nucleotide_deletion, Not assayed or wild type, cell growth assay) PMID:26670050

Further genes annotated to more specific terms (1):
- mcl1 (DNA polymerase alpha accessory factor Mcl1)
